microRNA set: GO0034214 protein hexamerization
Species: Homo sapiens
Database: miEAA, miRWalk GO mature

microRNAs (8):
- hsa-miR-125a-5p
- hsa-miR-132-3p
- hsa-miR-98-5p
- hsa-miR-192-5p
- hsa-miR-16-5p
- hsa-miR-103a-3p
- hsa-miR-183-5p
- hsa-miR-10a-5p
